tRNA-2-methylthio-N(6)-dimethylallyladenosine(37) synthase activity
Gallus gallus, Gene Ontology annotations

Catalysis of the reaction: N(6)-dimethylallyladenosine(37) in tRNA + [sulfur carrier]-SH + AH2 + 2 S-adenosyl-L-methionine = 2-methylsulfanyl-N(6)-dimethylallyladenosine(37) in tRNA + [sulfur carrier]-H + 5'-deoxyadenosine + L-methionine + A + S-adenosyl-L-homocysteine + 2 H+.

Identifier: GO:0035597
Synonyms: i6A methylthiotransferase activity; N6-isopentenyladenosine methylthiotransferase activity; tRNA-2-methylthio-N(6)-dimethylallyladenosine synthase activity
Parent terms: is a methylthiotransferase activity; is a catalytic activity, acting on a tRNA
Aspect: molecular function
Evidence codes: IBA biological aspect of ancestor; IEA electronic annotation

Genes annotated directly (1):
- CDK5RAP1 (CDK5 regulatory subunit associated protein 1): enables, IEA; IBA
